# TG(18:2(9Z,12Z)/20:4(5Z,8Z,11Z,14Z)/18:2(9Z,12Z))

Organism: Homo sapiens
Source: Harmonizome dataset HMDB Metabolites of Enzymes
Set type: metabolite
Association: protein-metabolite associations by manual literature curation
Measurement: association by literature curation

Genes (34):
APOA5, CPT1A, P4HB, LIPE, LPL, PNLIP, MGLL, APOA1, MTTP, PNPLA3, LIPC, CPT2, APOC3, LIPF, DGAT2, DGAT1, CPT1B, MOGAT1, CETP, APOB, PNPLA4, PNLIPRP1, CD36, LIPA, PLB1,
SLC27A1, CES1, LIPG, CEL, APOA4, MOGAT2, MOGAT3, PNLIPRP2, APOE

Link: http://www.hmdb.ca/metabolites/HMDB52681
